Relations of Homo sapiens TOPAZ1 in curated interaction databases, through Pathway Commons

TOPAZ1 interacts with CBX6 (IntAct/BioGRID) [PMID 21282530]; EGFR (BioGRID) [PMID 28065597]; PTEN (BioGRID) [PMID 30631154]; RNF123 (BioGRID) [PMID 29676528].